# mmu-miR-378a-3p

Organism: Mus musculus
Source: DIANA-TarBase v9

Targets supported by HITS-CLIP (907):
Aacs, Six4, Wbp11, Zrsr2, Smad5, Plk4, Fads3, Taok1, Mga, Dnaja2, Dnajc5, Zbed6, Cacna2d1, Cnot6, Mff, Srsf3, Zkscan1, Tm2d2, Lrif1, Ryk, Jarid2, Ddr2, Mbnl2, Tbc1d14, Taf1d,
Zdhhc14, Ccnj, Ppp3cb, Eif4h, Msi2, Pde8a, Slc35a2, Matr3, Zfp800, Nufip2, Chd9, Atxn2, Ric8a, Lrrc8a, Frs2, Chd7, Cdkn2aip, Dcaf6, Spp1, Arrdc3, Dbf4, Ppp1r9a, Rchy1, Txnl1, Mecp2,
Plekhm2, Fbxw8, Dync1li2, Eftud2, Lcorl, Ranbp2, Pgm2l1, Tcf12, Plbd2, Aass, Pef1, Birc6, Stat6, Clasp2, Zc3h6, Mrpl38, Kdm6b, Smg1, Gdi1, Desi2, Nrip1, Kpnb1, Smarcad1, Rnasek, Fam91a1,
Dock8, Myh1, Srek1, Col12a1, Myh3, Cul3, Ankrd11, Phf23, Pole, Bach2, Slc2a3, Leng8, Inppl1, Zcchc18, Cdc123, Hif1a, Rasal2, Cbx5, Lpin2, Braf, Pten, Iars1, Trim56, Dst, Serinc3,
Ccdc141, Zcchc2, Ireb2, Lurap1l, Wdfy3, Pls3, Egr2, Ube2l6, Chd3, Pik3cd, Cdk12, Ndufs3, Vps37a, Foxo3, Usp9x, Trim24, Tnrc6c, Prkar1a, Synj1, Mtss1, Fgl1, Sgo2a, Mdfic, Setx, Chtf8,
Ppp2r2d, Epha4, Cldnd1, Pikfyve, Glipr2, Pde3b, Arap3, Fis1, Cand1, Pik3c2a, Slc35f5, Zfp148, Pign, Sesn3, Ddx17, Cdo1, Rtn4, Nrdc, Pik3c2b, Ago1, Myh10, Zfp27, Nr3c1, Nusap1, Chd1,
Pam16l, Des, Taok2, Adnp, Sppl3, Myo9a, Elk3, Ubqln2, Lnpk, Emc3, Apc, Cdc27, Cyp2j5, Kat7, Ap4e1, Ubxn7, Tgfb2, Ubap2l, Atox1, Metap2, Usp5, Foxo1, Usp34, Rab5c, Cct7,
Plxnb2, Arid1a, Sec24a, Smarca5, Bod1l, Kmt2d, Slc38a6, Abhd12, Pars2, Psmd1, Faf2, Ldhd, Sbno1, Ttc27, Ccnl2, Mllt3, mt-Cytb, Coq8a, Pum2, Ankrd17, Arih1, Ptpre, Itga7, Baz1b, Ankrd37,
Atp5f1a, Prdm9, Nin, Cdca4, Sparc, Fbxl20, Gm21988, Alg9, Cnot1, Itih3, Ppp2r1b, Arhgap10, Ash1l, Tmem50a, Dab2, Atp2b1, Pygo2, Adgrg6, 2310061I04Rik, Rap1b, Tmem101, Zfp292, Crkl, Snw1, Ilrun,
Rsf1, Ctdnep1, Dhx9, Clcn3, Serpind1, Msn, Nudt18, Bzw1, Tmem64, Ccnk, Fry, Thoc2, AI597479, Gm7694, Ndufc1, Ino80d, Wdr45, Ptprj, Sc5d, Nfe2l1, Clstn1, Gpx8, Ube2a, Usp47, Taf1,
Cpsf4, Bclaf1, Dcp2, Sergef, Topors, Bpnt2, Asap1, Prpf40a, Dennd1b, Tmem94, Uri1, Mkrn1, Ppme1, Ppp1r3a, Trak2, Prr14, Ppp1r8, Nploc4, Rcc2, Ahctf1, Ell2, Tsen2, Ubr4, Cps1, Dars1,
Akap9, Usp19, Ep300, Mief1, Cdc37l1, Abr, Cd36, Rfx7, Cpeb4, Prkacb, Noa1, Idh1, Med7, Iqgap1, Ncam1, Bcl9l, Orc2, Olfm1, Zfp36l2, Spart, Ddx6, Rpn2, Phf10, Foxo6, Pdpk1,
Washc2, Nop14, Zfp280c, Zfand6, Msr1, Mideas, Ubr3, Kras, Sptan1, Efr3a, Cul1, Fgd3, Adgrg1, Xylt1, Iigp1, Gnas, Slbp, Papola, Prpf3, Rabl6, Psme4, Fh1, Tle4, Mycbp2, Tnks,
Pcnx1, Prkdc, Grpel1, Orc6, Brwd1, Ufd1, Cystm1, Rspry1, Tnfaip8l2, Vps35, Huwe1, Uso1, Nelfa, Usp14, Postn, Pin1, Hdac4, Arhgef11, Herc1, Fam50a, Gramd1b, Diaph1, Bcl2l2, Pdia3, Mrps10,
Gnpat, Pnpt1, Ncapd2, Zmym2, Vps4b, C3, Srrm2, Usf2, Fnta, Nrp2, Hmgcs2, Ephx2, Nxf1, Dazap2, Mms19, Tmem62, Mrpl39, Rabgap1l, Fmnl2, Atl2, Ctnnb1, Hnrnpu, Zc3hc1, Ddx3y, Mecom,
Ints8, Edem3, Luc7l2, Snx17, Ptbp1, Hip1, Dstn, Fam222b, Tceanc2, Pml, L1cam, Hectd1, Ago3, Ubqln1, Heatr5a, Myo1e, Nfia, Spred3, Derl2, Soat1, Pkp1, Cpsf3, Ubash3b, Lpin1, Spcs3,
Cnot4, Nfat5, Agtpbp1, Gars1, Nt5c1a, Usf3, Xpr1, Eprs1, Rab34, H3f3b, Trrap, Caprin1, Dpp8, Map3k2, Kdm6a, Tox4, R3hdm1, Ranbp10, Rnf24, Rrad, Purb, Pdcd6ip, Hivep2, Slc39a10, Ndrg4,
Afg3l2, Kdm7a, Ppig, Ezh2, Herc2, Ptger2, Timp2, Hnrnpm, Copa, Itih2, Pbx3, Clint1, Zdhhc17, Fmo5, Fermt2, Elavl1, Poldip3, Zswim8, Srsf6, Mcm3ap, Apob, Tfdp1, Ubr5, Tmod1, Uox,
Gls2, Ryr1, Tns3, Ptk2b, Prdx6, Akap6, Pias1, Usp24, Thrap3, Ugcg, Mapk1, Nipbl, Zc3h15, Ncoa7, Klf6, Bnip2, Magi3, Noazfp, Slf2, Arhgap42, Igf1, Acvr1b, Ufl1, Svil, Lcp1,
E2f3, Ahnak, Lrrc57, Cltc, Vps54, Ino80, Srm, Ptprs, Lonp2, Ktn1, Ide, Syncrip, Jkamp, Bltp2, Parva, Psma7, Chd2, Eif4g3, Camk2d, Tle3, Mylip, Abcc6, Seh1l, Med13, Atad5,
Vps13b, Dhx36, Nolc1, Eif3a, Inpp5d, Kmt2c, Tmem131l, Cfap36, Zfp106, Dctn4, Cdk8, Grb2, Ubfd1, Bicra, Ipo5, Smcr8, Tnrc6a, Dcbld2, Myo5a, Myo6, Bmpr2, Golt1b, Psmd14, Nadk2, Dnajb5,
Ier5, Adprhl1, Hipk1, Ttl, Kbtbd2, Nsd3, Sap18b, Znrf3, Crebl2, Rnf144b, Nucks1, Ift122, Ttn, Brd10, Rc3h2, Srcap, Gbf1, Prkaca, Myo9b, Fubp1, Ankib1, Fkbp2, Gamt, Supt20, Gnai2,
Kmt2a, Tdrd7, Lrrc8d, Maea, Wac, Cbl, D5Ertd579e, Ncoa6, Eef1ece2, Abl1, Tcf4, Zeb2, Gpt, Zup1, Hnrnpul2, Sp3, Prrc2b, Rsbn1l, Prkci, Cramp1, Cs, Gcc2, Nav3, Ubr7, Lrp1,
Gls, Tent5a, Atl3, Ranbp9, Sh3glb1, Pkp4, Lgmn, Trap1, Extl3, Maff, Ark2n, Tns2, Slc7a2, Lgalsl, Abcf1, Glul, Col1a2, Pafah1b1, Slc25a24, Ppp4r3a, Mid1ip1, Mcm2, Nfatc3, Rnf10, Celsr1,
B4galnt1, Tmed5, Ttc14, Morf4l2, Aebp2, Canx, Gfm1, Herc4, Cep85, Tnpo1, Cp, Hapstr1, Wdr26, Arhgef2, Runx1t1, Coq10b, Foxj2, Agtrap, Ctdspl2, Snrpb, Col6a3, Immt, Slc12a8, Arrb1, Stac2,
Jmy, Kif16b, Wdr91, Rbm4b, Parp14, Zfp335, Mtmr3, Adamts6, Eepd1, Rab12, Lss, Insig1, Rbm4, Mid2, Zzef1, Morc2a, Sltm, Ankrd52, Iqgap2, Patl1, Zfp410, Dync1h1, Psmc6, Ap3d1, Ski,
Rnf103, Brinp3, Nsd2, Rpl14, Zbtb20, Pik3c3, Dmgdh, Phc3, Parg, Zfta, Csnk1g3, Dusp22, Inpp4b, Fam98b, Spast, Gimap8, Dido1, Csk, Prmt1, Hbp1, Sgk2, Washc4, Cers5, Clasp1, Trim37,
Tbc1d10b, St3gal1, Hpn, Zfr, Grb10, Rfc2, Gpi1, Pias2, Rbm14, Ccnt2, Cyp4f14, Rnf181, Jup, Eng, Arl8b, Dcaf12, Speg, Atf2, Vps16, Usp11, Nckap1l, Galnt11, Tax1bp1, Akap10, Tet3,
Esd, Zfc3h1, Usp33, Dclre1b, Igf1r, Scn5a, Atxn1, Ankrd13c, Lyst, Nbeal2, Cyth3, Ncor1, Smg8, Polr2a, Ociad1, Map2k4, Ankra2, Nav2, Trmt6, Macf1, Kdm5a, Filip1, Cemip2, Ivns1abp, Zfp275,
Stx17, Shoc2, Hspbap1, AI182371, Mbd5, Rab8b, Unk, Naa10, Utrn, Zfpl1, Ganab, 1110059G10Rik, Oxa1l, Tmem245, Marchf6, Zfp638, Rb1cc1, Son, Ndufaf7, Scyl2, Rcor1, Bltp1, Kif15, Ik, Arid4b,
Rnf113a1, Ap3b1, Bora, Necap1, Cysltr1, Slc38a2, Mrm3, Megf9, Utp6, Aup1, Atf7ip, Tlk1, Slc30a7, Tbl1xr1, Zfp217, Lhfpl2, Fam117a, Smarca2, Myh9, Hcfc1, Brd3, Gtf3c4, Ppp2ca, Eif4b, Sorbs2,
Pgrmc1, Gns, Pom121, Smchd1, Kdm1a, Fkbp14, Rhobtb1, Ndel1, Dock10, Coq10a, Sulf1, Bicc1, Hddc2, Rundc1, Fam98a, Snx20, Bkgd, Atxn7, Casp8ap2, Zc3h12c, Arhgef12, Ppp3r1, Rab22a, Cep170, Klf3,
Cep350, Slc4a7, Rad21, Gnai3, Stx11, Tab2, Epc2, Slc31a1, Fosl2, Pbrm1, Ccar1, Bptf, Fndc5, Ptbp3, Arid2, Med26, Dhps, Anxa2, Slc9a8, Ncoa3, Zhx1, Parl, Usp45, Slc41a2, Prpf38b,
Filip1l, Dr1, Cul2, Fbrs, Cbfa2t2, Kctd9, Prdm4, Bub1, Bag3, Ctnnd1, Ythdf2, Il13ra1, Sptbn1, Dag1, Paip1, Fchsd2, Tmem106b, Ptpn5, Rictor, Luc7l3, Zfp451, Eml4, Mroh1, Rars2, Dnm2,
Naa16, Abraxas2, Zcchc14, Dyrk2, Tbkbp1, Gprin3, Rbms1, Atp11b, Fbxo11, Habp4, Rpa1, Apbb2, Sec23ip, Zfp652, Cd302, Cwc22, Asb2, Srsf10, Eef2, Kpna3, Cyb5b, Ttc39b, Usp3, Brms1l, Mcl1,
Spen, Vps28, Vps13d, Spata2, Usp38, Zfhx4, Arfgap1, E2f2, Alpk3, Sp100, Cntrl, Specc1l, Ndufs4, Chchd3, Phldb2, Dele1, Atrx, Prrc2a, Ddx3x, Fn1, Cers6, Lima1, Rab1a, Raly, Snx12,
Alg5, Spryd7, Usp2, Supt6, Alg14, Nedd1, Ss18l1

Targets supported by HITS-CLIP, Microarrays (29):
Slk, Gnptab, Ccn2, Eea1, Itgav, Skp2, Tent4b, Nup153, Naa25, Prkaa1, Lrp8, Arfgef1, Acsl4, Tomm70a, Kif5b, Mast2, Flrt2, Agfg1, Fat1, Ftsj3, Zxdc, Prkar2a, Eda2r, Slc20a1, Cdk6,
Jade1, Sgk1, Pcdh7, Thbs1

Targets supported by HITS-CLIP, qCLASH (6):
Sec24b, Shisa5, Stam2, Dek, Ube2r2, Rbm15

Targets supported by Microarrays (263):
Abcb1b, Abcc1, Abce1, Abl2, Actn4, Aen, Akt1, Alcam, Alg3, Ank, Ankrd28, Anxa3, Aqp1, Arl14ep, Asah1, Atad2, Atp10a, Azin1, B3galnt2, Bcl2l1, Bltp3b, Btaf1, Btg2, C1galt1, Camsap2,
Cavin2, Ccl2, Ccnd1, Ccne1, Ccng1, Cd109, Cd44, Cdca7l, Cdt1, Cemip, Cep55, Chaf1b, Chek1, Chka, Cldn12, Cobll1, Crim1, Csf1, Cspg4, Ctps1, Ddias, Ddx21, Ddx27, Dkc1, Dtl,
Dusp4, Dusp6, E2f4, Efnb2, Eif1ad, Eif4g1, Epha2, Ephx1, Ereg, Ero1a, Errfi1, Esf1, Etv5, Fhdc1, Fhl2, Flnb, Fosl1, Foxn2, Frrs1, Gadd45a, Gart, Gas2l3, Gask1b, Gclc, Gcnt4,
Gja1, Gnl3, Gpr137b, Gpr176, Grb14, Grem2, Gria3, Grik2, Grwd1, Gsto1, Gtpbp4, Has2, Hbegf, Heatr1, Hipk2, Hk2, Hmga2, Hmox1, Hspa4l, Ier2, Ifrd1, Ifrd2, Il1rap, Il1rl1, Il4ra,
Inhba, Ipo7, Irf2bp2, Itga5, Itga6, Itpripl2, Jag1, Kif20a, Kitl, Klf10, Klf4, Klf7, Klf9, Klhdc8a, Larp1, Larp4b, Lbh, Lclat1, Lrig1, Lrp12, Lrrc8c, Ltbp2, Ly75, Map1b, Map3k20,
Map4k4, Mapk6, Mcm3, Mdm2, Mdn1, Mex3c, Mosmo, Mphosph10, Mtbp, Mthfd1, Mthfd1l, Mybbp1a, Myc, Naa15, Nceh1, Ncs1, Ndufa9, Nfil3, Nhlrc2, Nid1, Nipal1, Nmt2, Noc3l, Nol10, Nomo1,
Nop2, Nop58, Nr1d1, Nr4a1, Nrn1, Nup155, Osbpl3, Otud4, Pdgfa, Pdgfc, Pdlim5, Pdzd8, Peli1, Pfas, Pgs1, Piezo1, Pik3cb, Pimreg, Pla2g4a, Pla2g7, Plau, Plaur, Plec, Plk3, Plod2,
Plxna2, Pmepa1, Pola1, Polk, Polr1b, Ppat, Prkca, Psrc1, Ptbp2, Ptgs2, Pvr, Rai14, Rassf8, Rdh10, Resf1, Rin1, Rnf149, Rock2, Rpl12, Rras2, Rrn3, Rrp12, Rrp1b, Rrs1, Runx1,
Sdad1, Selenoi, Senp1, Serpina3n, Serpine1, Sinhcaf, Slc16a1, Slc16a13, Slc19a2, Slc20a2, Slc22a23, Slc25a32, Slc30a4, Slc35a3, Slc39a6, Slc6a6, Slc7a1, Slc7a11, Slc7a5, Slco2a1, Slit2, Smad7, Sox4, Spred1, Stk39,
Stk40, Stmn1, Susd6, Tead4, Tes, Tfrc, Tiparp, Tjp2, Tkt, Tmem47, Tnc, Tnfrsf11b, Tnfrsf12a, Trib2, Trib3, Trmt61a, Trp53inp1, Tsr1, Txnrd1, Ube3a, Umps, Urb1, Usp7, Utp15, Utp4,
Vcl, Vegfa, Vopp1, Vps26c, Wdr3, Wdr36, Wdr43, Wdr75, Wnt5a, Zfp36, Zmat3, Znrf2, Zswim4

Targets supported by Microarrays, qCLASH (4):
Hsph1, Timm8a1, Uck2, Utp20

Targets supported by qCLASH (41):
Lars1, Lpcat3, Eif4a1, Grk1, Trim41, Fbxo28, Ewsr1, Gapdh, Mnt, Rack1, Tbcd, Efl1, Mrpl15, Cand2, Cds2, Il9r, Cdk13, Rpgrip1l, Srsf2, Reep3, Mindy3, Tgs1, Nars1, Fcho2, B3glct,
Adgrf3, Ripk2, Eif3l, Ddhd1, Eif4enif1, Atxn3, Slc25a12, Crk, Ercc6l, Atpaf1, Lamp2, Kdm5c, Efcab14, Scd2, Sf3b3, Brme1
